# Perianal Squamous Intraepithelial Neoplasia

Organism: Homo sapiens
Source: DisGeNET, all sources
Class: Neoplastic Process

Score below 0.1, mostly text-mined (52):
- TP53 (tumor protein p53)
- CDKN1A (cyclin dependent kinase inhibitor 1A)
- CDKN2A (cyclin dependent kinase inhibitor 2A)
- H3P10 (H3 histone pseudogene 10)
- CCND1 (cyclin D1)
- KRT1 (keratin 1)
- PCNA (proliferating cell nuclear antigen)
- SLC12A9 (solute carrier family 12 member 9)
- PLIN2 (perilipin 2)
- AHR (aryl hydrocarbon receptor)
- APOA1 (apolipoprotein A1)
- APOE (apolipoprotein E)
- AQP3 (aquaporin 3 (Gill blood group))
- BCL2 (BCL2 apoptosis regulator)
- CD40 (CD40 molecule)
- CD40LG (CD40 ligand)
- CD44 (CD44 molecule (IN blood group))
- COL17A1 (collagen type XVII alpha 1 chain)
- CSK (C-terminal Src kinase)
- DSG3 (desmoglein 3)
- EGF (epidermal growth factor)
- FGFR3 (fibroblast growth factor receptor 3)
- HSPA4 (heat shock protein family A (Hsp70) member 4)
- IL10 (interleukin 10)
- ITGB4 (integrin subunit beta 4)
- IVL (involucrin)
- KRT10 (keratin 10)
- KRT19 (keratin 19)
- LAMC2 (laminin subunit gamma 2)
- MAL (mal, T cell differentiation protein (MAL blood group))
- MCM2 (minichromosome maintenance complex component 2)
- MKI67 (marker of proliferation Ki-67)
- MMP7 (matrix metallopeptidase 7)
- MMP10 (matrix metallopeptidase 10)
- MMP12 (matrix metallopeptidase 12)
- MMP13 (matrix metallopeptidase 13)
- MRC1 (mannose receptor C-type 1)
- MMUT (methylmalonyl-CoA mutase)
- NOTCH1 (notch receptor 1)
- OVOL1 (ovo like transcriptional repressor 1)
- PIK3CA (phosphatidylinositol-4,5-bisphosphate 3-kinase catalytic subunit alpha)
- PLD2 (phospholipase D2)
- S100A4 (S100 calcium binding protein A4)
- TLR4 (toll like receptor 4)
- PTTG1 (PTTG1 regulator of sister chromatid separation, securin)
- KLF4 (KLF transcription factor 4)
- SIRT1 (sirtuin 1)
- HIPK2 (homeodomain interacting protein kinase 2)
- RMDN3 (regulator of microtubule dynamics 3)
- MIB1 (MIB E3 ubiquitin protein ligase 1)
- OVOL2 (ovo like zinc finger 2)
- BCC2 (Basal cell carcinoma, susceptibility to, 2)

UMLS: C1332271
